Organism: Homo sapiens
Source: ChEA3 tissue library, muscle
Content: genes co-expressed with the factor in samples of this tissue

Co-expressed genes (300):
ARL14EP, ZFP62, MBD4, KRCC1, CEP20, EMC2, ASF1A, ATG5, ASNSD1, COA5, EBAG9, AGGF1, IGBP1, MED7, IFT46, ZNF182, PEX12, PSME3IP1, ERMARD, ZNF502, HELQ, WDSUB1, ANKMY2, RNF170, EIF2A,
GPBP1, NCK1, TSLIG2, KBTBD7, FAM114A2, PEX3, PPWD1, NKAPD1, ZNF184, ZBTB14, MYNN, UFL1, TIGD7, OXR1, OSGEPL1, CRNKL1, ZFAND1, NHLRC3, MTNAP1, ZNF112, NIF3L1, MRFAP1L1, AASDH, NDUFAF7, TIMMDC1,
GTPBP8, RAD17, THNSL1, MED21, PTER, C2orf42, CCDC126, CDC40, DNAJC19, MMUT, CDADC1, TMEM184C, THAP1, LYPLAL1, LZIC, GIN1, ZNF30, BBS10, RMP64, FASTKD3, SDAD1P1, TBK1, ZNF830, RIDA, ETAA1,
GOLPH3L, SHOC2, ABRAXAS2, ARL1, TRMT13, ACOT13, RNF13, ZNF350, ANGPTL1, RRAGB, OMA1, DHX29, TMEM50B, COMMD3, SMIM30, DCUN1D1, MCEE, POLR2M, MTIF2, UFSP2, CRBN, NUDT12, LACTB2, ATF1, IFT74,
ABHD10, EXD2, BIVM, MRPL50, GPBP1L1, AMZ2P1, RWDD1, ZCRB1, KRIT1, ZNF181, NKIRAS1, COPS4, KBTBD3, ZNF658, SIRAL1, SYF2, ZNF501, POLR3B, ZNF879, CCDC110, RAB9A, PPID, FAM149B1, CATSPERE, FSBP,
BBS2, NDUFS4, CCDC59, TRAPPC13, MTIF3, ALKBH8, SLC35A1, TRAPPC11, NEDD1, SPAST, LRIF1, IGIP, ZNF613, ZBTB6, TCEAL1, LAMTOR3, MOCS2, LYRM2, TRMT10C, MRPS10, CCDC25, C18ORF21, TRIM23, DNAJC12, GNPDA2,
BRCC3, TFB1M, CCDC121, ZNF607, MSANTD4, ZNF227, BRAP, RPF2, MTRES1, TTC1, CGRRF1, CCNG1, HIKESHI, EEA1, HACL1, ESF1, TGS1, TCAIM, LEO1, TMEM126A, GOLGA1, SMIM20, MRPL1, MRPL39, MFAP1,
NDUFAF2, MTERF3, ODR4, KRR1, THAP2, FPGT, ETFRF1, PIBF1, MRPS14, RASSF8, URI1, POLR3F, GON7, CHMP2B, AFTPH, MRPS35, CWC22, OXSM, LCA5, ACBD5, KLHL20, RPAP3, DNAJC15, ANKRD49, TANK,
PRMT9, LMBRD1, IRF2, NOC3L, PEX11B, ZNF132, MLH3, NKAPL, THOC7, EAPP, ATG3, FIP1L1, CDC26, ARV1, THAP5, WBP4, NSL1, RP11-111K18.1, IFTAP, CZIB, RBM41, PEX2, IBTK, ZNF415, SRFBP1,
RWDD2B, NUB1, SLC25A46, GTF2E1, ZNF565, RNF20, PALB2, TMEM242, DNAJC28, JRKL, TOPORS, CHURC1, ARHGAP12, ZNF25, SKIC3, COPS2, LACTB, BROX, FGFR1OP2, ATMIN, PDCD10, ISCU, NT5DC1, NAPEPLD, ZNF271P,
SPOP, ZNF449, AMZ2, FIG4, YAE1, ATPSCKMT, ZNF836, CRIPT, HMGCL, TRIP11, NMRK1, MAT2B, BMI1, PLEKHF2, FUNDC1, PPCS, MRPS31, AIMP1, PFDN4, DRAM2, CAPZA2, ZNF189, RDH14, TATDN3, PPIL4,
MRPS18C, NADK2, XPA, OSER1, MMADHC, RWDD3, HCFC2, ZCCHC10, PSMC2, ZNF658B, FSIP1, SAYSD1, ATF2, MNAT1, AZI2, CLEC2B, ZNF691, NFYB, RP11-298I3.5, PHF3, PEX11A, MRPL40, MRPL45, DOK5, WDR48

Transcription factor: ZSCAN26 (zinc finger and SCAN domain containing 26)
